# Endometrial_Altmae09_145genes

Organism: Homo sapiens
Source: GeneSigDB
Tissue: Endometrial
Study organism: Human
Platform: Agilent_HumanGenome
Source paper: PMID 19933690, TableS11

Supplementary Table I. Up-regulated genes in the endometria of infertile women vs fertile women at the time of embryo implantation (PFP <0.05). Fc – average fold change; EDB – gene is reported in the Endometrial Database (www.endometrialdatabase.com).

Genes (111):
- CAPN6 (calpain 6)
- MARCO (macrophage receptor with collagenous structure)
- FAM81A (family with sequence similarity 81 member A)
- CEACAM4 (CEA cell adhesion molecule 4)
- HOXA13 (homeobox A13)
- TMEM130 (transmembrane protein 130)
- CYGB (cytoglobin)
- RGPD1 (RANBP2 like and GRIP domain containing 1)
- EDN3 (endothelin 3)
- TNNC1 (troponin C1, slow skeletal and cardiac type)
- ZNF479 (zinc finger protein 479)
- OGN (osteoglycin)
- CLIC5 (CLIC family member 5)
- NPY1R (neuropeptide Y receptor Y1)
- PPY (pancreatic polypeptide)
- KBTBD11 (kelch repeat and BTB domain containing 11)
- TFF3 (trefoil factor 3)
- ELMOD1 (ELMO domain containing 1)
- LCE2D (late cornified envelope 2D)
- POSTN (periostin)
- STMN2 (stathmin 2)
- LRRC4C (leucine rich repeat containing 4C)
- FLRT3 (fibronectin leucine rich transmembrane protein 3)
- PLAC8 (placenta associated 8)
- S100A2 (S100 calcium binding protein A2)
- LTF (lactotransferrin)
- TMEM100 (transmembrane protein 100)
- GLI1 (GLI family zinc finger 1)
- CTNNA2 (catenin alpha 2)
- S100A8 (S100 calcium binding protein A8)
- WNT3A (Wnt family member 3A)
- PTPRT (protein tyrosine phosphatase receptor type T)
- FYB2 (FYN binding protein 2)
- ASPN (asporin)
- CCR7 (C-C motif chemokine receptor 7)
- HBA1 (hemoglobin subunit alpha 1)
- SLITRK6 (SLIT and NTRK like family member 6)
- SIX1 (SIX homeobox 1)
- MXRA5 (matrix remodeling associated 5)
- BPIFB1 (BPI fold containing family B member 1)
- LRRC17 (leucine rich repeat containing 17)
- COL16A1 (collagen type XVI alpha 1 chain)
- KRT33B (keratin 33B)
- SERPINB4 (serpin family B member 4)
- SPTSSB (serine palmitoyltransferase small subunit B)
- PKHD1L1 (PKHD1 like 1)
- COL12A1 (collagen type XII alpha 1 chain)
- SLC24A4 (solute carrier family 24 member 4)
- SPDEF (SAM pointed domain containing ETS transcription factor)
- SLC5A8 (solute carrier family 5 member 8)
- KLK1 (kallikrein 1)
- TMEM67 (transmembrane protein 67)
- PRKCG (protein kinase C gamma)
- FXYD4 (FXYD domain containing ion transport regulator 4)
- ITGA8 (integrin subunit alpha 8)
- CD8B (CD8 subunit beta)
- CXCL6 (C-X-C motif chemokine ligand 6)
- SCGB3A1 (secretoglobin family 3A member 1)
- TREML3P (triggering receptor expressed on myeloid cells like 3, pseudogene)
- ABO (ABO, alpha 1-3-N-acetylgalactosaminyltransferase and alpha 1-3-galactosyltransferase)
- CAVIN2 (caveolae associated protein 2)
- PDE8B (phosphodiesterase 8B)
- SULT2B1 (sulfotransferase family 2B member 1)
- TRPC3 (transient receptor potential cation channel subfamily C member 3)
- DUSP26 (dual specificity phosphatase 26)
- PRRX1 (paired related homeobox 1)
- GLYATL2 (glycine-N-acyltransferase like 2)
- PROM2 (prominin 2)
- LAMP5 (lysosome associated membrane protein 5)
- LCN2 (lipocalin 2)
- NPR3 (natriuretic peptide receptor 3)
- SELP (selectin P)
- PLEKHS1 (pleckstrin homology domain containing S1)
- ZNF469 (zinc finger protein 469)
- CCN5 (cellular communication network factor 5)
- RBM20 (RNA binding motif protein 20)
- TRH (thyrotropin releasing hormone)
- NR0B1 (nuclear receptor subfamily 0 group B member 1)
- CLIC6 (CLIC family member 6)
- CFH (complement factor H)
- HBA2 (hemoglobin subunit alpha 2)
- CYP4X1 (cytochrome P450 family 4 subfamily X member 1)
- FBXO2 (F-box protein 2)
- SHE (Src homology 2 domain containing E)
- MUC4 (mucin 4, cell surface associated)
- VEPH1 (ventricular zone expressed PH domain containing 1)
- CCDC3 (coiled-coil domain containing 3)
- JCHAIN (joining chain of multimeric IgA and IgM)
- CXXC4 (CXXC finger protein 4)
- HBG1 (hemoglobin subunit gamma 1)
- ZNF711 (ZFX family zinc finger ZNF711)
- PKNOX2 (PBX/knotted 1 homeobox 2)
- B3GAT1 (beta-1,3-glucuronyltransferase 1)
- ADRB2 (adrenoceptor beta 2)
- TTTY15 (testis expressed transcript, Y-linked 15)
- FAM3B (FAM3 metabolism regulating signaling molecule B)
- FAM3D (FAM3 metabolism regulating signaling molecule D)
- PRG4 (proteoglycan 4)
- MMP26 (matrix metallopeptidase 26)
- MCOLN3 (mucolipin TRP cation channel 3)
- LRFN5 (leucine rich repeat and fibronectin type III domain containing 5)
- CLEC4D (C-type lectin domain family 4 member D)
- LHX5 (LIM homeobox 5)
- CPA3 (carboxypeptidase A3)
- HP (haptoglobin)
- SAA1 (serum amyloid A1)
- GLRB (glycine receptor beta)
- KRT4 (keratin 4)
- CYP4F12 (cytochrome P450 family 4 subfamily F member 12)
- SLC26A4 (solute carrier family 26 member 4)
- ATP1A2 (ATPase Na+/K+ transporting subunit alpha 2)
